Gene list: il5induced
Species: Homo sapiens
Database: Harmonizome dataset GeneRIF Biological Term Annotations
Set type: biological term
Association: gene-biological term associations from literature-supported statements describing functions of genes
Measurement: association by literature curation

Genes (10):
- CSF2RB (colony stimulating factor 2 receptor subunit beta)
- IL5 (interleukin 5)
- IL5RA (interleukin 5 receptor subunit alpha)
- JAK1 (Janus kinase 1)
- JAK2 (Janus kinase 2)
- JUN (Jun proto-oncogene, AP-1 transcription factor subunit)
- MAPK3 (mitogen-activated protein kinase 3)
- MMP9 (matrix metallopeptidase 9)
- MYC (MYC proto-oncogene, bHLH transcription factor)
- SIGLEC8 (sialic acid binding Ig like lectin 8)
